# negative regulation of NF-kappaB transcription factor activity (GO:0032088)

Organism: Mus musculus
Source: miEAA, GO Annotations indirect mature

microRNAs (118):
mmu-miR-145a-5p, mmu-miR-3470a, mmu-miR-1195, mmu-miR-10b-5p, mmu-miR-146b-5p, mmu-miR-541-5p, mmu-miR-138-5p, mmu-miR-345-3p, mmu-miR-34a-5p, mmu-miR-1a-3p, mmu-miR-467g, mmu-miR-466i-5p, mmu-miR-126a-5p, mmu-miR-7a-5p, mmu-miR-1964-5p, mmu-miR-3082-3p, mmu-miR-146a-5p, mmu-miR-546, mmu-miR-328-3p, mmu-miR-146a-3p, mmu-miR-129-2-3p, mmu-miR-217-5p, mmu-miR-297c-5p, mmu-miR-875-3p, mmu-miR-669m-5p,
mmu-miR-29b-3p, mmu-miR-136-5p, mmu-miR-155-5p, mmu-miR-3085-3p, mmu-miR-17-5p, mmu-miR-450b-5p, mmu-miR-23a-3p, mmu-miR-200a-3p, mmu-miR-434-3p, mmu-miR-706, mmu-miR-199a-5p, mmu-let-7b-5p, mmu-miR-669f-3p, mmu-miR-297b-5p, mmu-miR-3057-3p, mmu-miR-26a-5p, mmu-miR-3064-5p, mmu-miR-324-3p, mmu-miR-466n-5p, mmu-miR-126a-3p, mmu-miR-3106-5p, mmu-miR-466a-3p, mmu-miR-9-5p, mmu-miR-27a-5p, mmu-miR-22-3p,
mmu-miR-5107-5p, mmu-miR-185-5p, mmu-miR-203-3p, mmu-miR-873a-5p, mmu-miR-466e-3p, mmu-miR-466n-3p, mmu-miR-7b-5p, mmu-miR-339-5p, mmu-miR-1194, mmu-miR-5125, mmu-miR-509-5p, mmu-miR-466h-5p, mmu-miR-466j, mmu-miR-1912-3p, mmu-miR-486b-5p, mmu-miR-15a-5p, mmu-miR-3087-3p, mmu-miR-124-3p, mmu-miR-21a-5p, mmu-miR-466l-5p, mmu-miR-188-3p, mmu-miR-717, mmu-miR-129-1-3p, mmu-miR-1933-3p, mmu-miR-5119,
mmu-miR-3082-5p, mmu-miR-486a-5p, mmu-miR-466d-3p, mmu-miR-30e-5p, mmu-miR-674-5p, mmu-miR-669m-3p, mmu-miR-205-5p, mmu-miR-675-3p, mmu-miR-297a-5p, mmu-miR-544-5p, mmu-miR-210-3p, mmu-miR-466m-5p, mmu-miR-466g, mmu-miR-466l-3p, mmu-miR-3065-5p, mmu-miR-466d-5p, mmu-miR-301b-3p, mmu-miR-142a-3p, mmu-miR-3473d, mmu-miR-384-3p, mmu-miR-10a-5p, mmu-miR-488-3p, mmu-miR-24-3p, mmu-miR-882, mmu-miR-149-5p,
mmu-miR-3097-3p, mmu-miR-3471, mmu-miR-129-5p, mmu-miR-297b-3p, mmu-miR-615-5p, mmu-miR-1931, mmu-miR-34b-5p, mmu-miR-466k, mmu-miR-195a-5p, mmu-miR-3110-5p, mmu-miR-204-5p, mmu-miR-331-3p, mmu-miR-1199-5p, mmu-miR-340-5p, mmu-miR-425-5p, mmu-miR-874-3p, mmu-miR-3473a, mmu-miR-3089-5p
